microRNA set: organelle membrane
Species: Homo sapiens
Database: miEAA, miRPathDB GO Cellular component mature

microRNAs (31):
- hsa-miR-130a-3p
- hsa-miR-92a-3p
- hsa-miR-15a-5p
- hsa-miR-19a-3p
- hsa-miR-155-5p
- hsa-miR-15b-5p
- hsa-miR-6850-3p
- hsa-miR-99a-5p
- hsa-miR-130b-3p
- hsa-miR-124-3p
- hsa-miR-301b-3p
- hsa-miR-3140-5p
- hsa-miR-30a-5p
- hsa-miR-19b-3p
- hsa-miR-148b-3p
- hsa-miR-148a-3p
- hsa-miR-218-5p
- hsa-miR-16-5p
- hsa-miR-1537-3p
- hsa-miR-205-5p
- hsa-miR-652-3p
- hsa-miR-378a-3p
- hsa-miR-1-3p
- hsa-miR-195-5p
- hsa-miR-454-3p
- hsa-miR-3666
- hsa-miR-324-3p
- hsa-miR-4697-3p
- hsa-miR-301a-3p
- hsa-miR-152-3p
- hsa-miR-4295
